Organism: Homo sapiens
Source: Rat Genome Database disease ontology annotations
Evidence codes: EXP inferred from experiment; IAGP association of genotype and phenotype; ISS sequence or structural similarity

Genes annotated directly (3):
- PRDM10 (PR/SET domain 10): IAGP from OMIM
- FLCN (folliculin): EXP from CTD PMID:12204536; IAGP from ClinVar; IAGP from OMIM; 28 more
- PKD2 (polycystin 2, transient receptor potential cation channel): IAGP from ClinVar PMID:25741868

Disease: Birt-Hogg-Dube syndrome
A skin disease that is characterized by hair follicle hamartomas, kidney tumors, and spontaneous pneumothorax, has material basis in heterozygous mutation in the gene encoding folliculin (FLCN) on chromosome 17p11.
Identifier: DOID:0050676
Synonyms: BHD; Birt-Hogg-Dubé syndrome; fibrofolliculomas with trichodiscomas and acrochordons; Hornstein-Birt-Hogg-Dubé syndrome; Hornstein-Knickenberg syndrome; renal cystadenocarcinoma and nodular dermatofibrosis
Parent terms: is a autosomal dominant disease; is a skin disease; is a Hereditary Neoplastic Syndromes
